# ditrans,polycis-undecaprenyl-diphosphate synthase [(2E,6E)-farnesyl-diphosphate specific] activity

Organism: Candida albicans SC5314
Source: Gene Ontology annotations
Aspect: molecular function
Evidence codes: IEA electronic annotation

Catalysis of the reaction: (2E,6E)-farnesyl diphosphate + 8 isopentenyl diphosphate = di-trans,octa-cis-undecaprenyl diphosphate + 8 diphosphate.

Genes annotated directly (1):
- CAALFM_CR00570WA (trans-hexaprenyltranstransferase): contributes to, IEA

Identifier: GO:0008834
Synonyms: di-trans,poly-cis-decaprenylcistransferase activity; di-trans,poly-cis-undecaprenyl-diphosphate synthase activity; undecaprenyl diphosphate synthase activity
Parent terms: is a ditrans,polycis-polyprenyl diphosphate synthase [(2E,6E)-farnesyl diphosphate specific] activity
